Organism: Homo sapiens
Source: Enrichr library Rummagene kinases
Set type: gene sets mined from supplementary tables of open-access papers
Resource: https://rummagene.com/

Genes (186):
UGT2B7, ARPC3, IFNA21, STAT5B, DDB1, CTNNA1, PSMD2, SUV39H1, ITGA11, IL1A, KIR2DS1, LDHAL6B, UGT2B28, KIR2DS5, MAP2K1, GUCY1A2, THOC1, RPS16, UGT2B17, RBL1, UGT1A5, TAS2R16, MT-CO2, IFNA2, ACSM4,
CALML5, PGM1, TACR2, NFKBIE, CR1L, KIR2DS3, CYP2C19, PDGFRB, THY1, IFNA7, PRSS1, KIR2DS4, NME2P1, SEMA3F, ADH4, TPM2, PRSS2, PIKFYVE, LAMP3, AGXT, CSF2, MAP2K2, KIR3DS1, UGT2B15, PIWIL4,
PFN1, PRKX, SUCLG1, C1QB, RELN, KIR2DL5B, ABCC5, KIR2DL1, IFNA14, HK1, NFKBIA, IFNA13, POLR3B, RPS6KB1, PRF1, ECHS1, IL11RA, NOS2, NTRK1, MAT2B, GSTM2, NHERF2, IFNA8, CREB3L2, GOT1,
STAT6, GPLD1, NME1-NME2, PLA2G4A, UGT2B4, KIR3DL2, KIR2DP1, KIR2DL3, KIR3DL1, PLCD3, DEGS1, KIR2DS2, MAN1A2, FGFR1, ZCCHC7, GALNT3, PRKY, UGT2B11, KIR2DL2, ADIPOR1, CYP2B6, MAPK13, CSNK1G2, GRIN2C, B3GALT2,
GLYCTK, RXRB, PTPRF, CTF1, CYP2C9, IFNA4, NR5A2, ME2, PMAIP1, IFNA17, NME2, CTH, SMAD3, SRP68, AK2, POLA2, HSD17B6, KIR2DL4, SNCAIP, ACACB, IFNA1, WASF3, KIR3DP1, CD3D, CYP2C18,
SKP1, POLE, FMO3, ERBB3, PLA2G2A, UGT2B10, PAOX, MT-ATP8, KIR3DL3, UGT1A4, PLA2G2E, ATP6V0D1, EMD, PLA2G12B, PRSS3, EXTL1, INPP5K, AKT3, MT-CO3, RASGRP3, KLHL9, MGST3, AKT2, PLPP1, BET1L,
NNMT, UGT1A3, CACNA1B, LDHAL6A, PRSS3P2, RB1, IFNA6, IFNA10, B4GALT2, RPS6KB2, AKT1, CR1, ERBIN, PYGM, UCP1, TOP3A, FCGR3A, FCGR3B, ADCY4, IFNA5, WNT9B, IFNA16, KIR2DL5A, ITGA7, NEFM,
DLAT, ALDH7A1, WNT10A, HK2, HLA-DMB, CTBP2, PGF, GTF2H1, PRG2, NIT2, IKBKB

Gene list: PMC10119310-41598 2023 33059 MOESM4 ESM.xlsx-KEGG-geneset-IKBKE IKBKE
Study: PMC10119310
